CALU-6
Homo sapiens, Harmonizome dataset Klijn et al., Nat. Biotechnol., 2015 Cell Line Gene Expression Profiles

Set type: cell line
Association: gene-cell line associations by differential expression of gene across cell lines
Measurement: gene expression by RNA-seq

High expression (952):
UBE2E3, ZC2HC1A, WDFY2, INTS6, HNRNPA1L2, STK24, HSD17B12, CKAP2, ASB3, GPR75-ASB3, LARP6, HADHA, KLF12, ZNF649, PTPN9, SINHCAF, MBNL2, ALG11, UTP14C, MIR3656, FBXO38, HOXA-AS3, COPS2, SUGT1, SERPINF1,
PIGS, TRAPPC4, CCNB1IP1, PSAT1, SIAH1, BBS10, CNIH1, GOT1, IPO5, NEK3, SPRED1, UBAC2, RAP2A, MEF2A, YARS2, DTWD1, SPRED2, IGF2BP3, ZMYM5, MIR1825, COPS8, MRPL45P2, CERS5, PDLIM5, BMF,
RB1CC1, LOC100507577, MIR3605, THSD1P1, ACADVL, ACVR2A, GARS1, POLR3B, LGALSL, DYNC1I2, UBAC2-AS1, SKIC8, C5orf24, ZFTA, DCTN4, ANO6, UBE3A, FBXL17, PDE8B, SUV39H2, WDR48, HEY1, KPNA3, CRBN, CCT4,
POFUT1, PLEKHM3, EFNB2, PPP3CA, WDR25, DLX1, ATAD1, PIBF1, GLUD1, CCDC50, SEPTIN2, MAGI1, CCNB2, EIF4A1, F2R, FOXP1, AMIGO2, FLJ13224, ARL5B, EXOC4, MSRA, C9orf85, CYB5D2, BCAR3, ADPRM,
ERRFI1, YIPF4, PRH1, MED21, NUP88, SPRY2, EEF1G, UGGT2, PLAG1, NSUN6, THAP10, RBPJ, MRPS30, ABCC4, SLC43A2, FNDC3A, RPL5, ZFAS1, GOLT1B, LOC648771, MAP2K4, AP3S2, DUSP6, ULBP1, CLVS1,
EIF3M, RGS2, OGFOD1, POLR2M, RAP1B, RAB5A, LOC100506674, HADHB, PDGFC, PPP2R3C, SEC11A, CMTM8, EIF1B, CPSF2, STAMBPL1, RASSF8, VPS36, EPC2, DLST, ERGIC2, SPRY1, GTF3C3, SPRY4, CCNG1, F2RL1,
BORCS5, MAP1LC3B, SCG2, NR1H3, SCRN1, ATG7, ARIH1, NAV3, LRRC49, TEX10, SEPTIN10, LIMS1, RNF2, GBP2, RPP14, MSANTD4, PWWP2A, SLC25A12, CLIC4, FAR2, FABP3, LOC100129046, GULP1, SNX6, CDK1,
DIS3, FBXL3, HACL1, RPL26, CAT, CSNK2A2, SNORD49B, HSD17B11, NECTIN3, IRF2BPL, DNMBP-AS1, LOC100506606, LZTFL1, OBI1, TCP11L2, STK38L, CARS1, CMTM3, ARPIN-AP3S2, PP2D1, SLC38A2, TGDS, KRAS, HMG20A, EIF3E,
DLEU1, MIR423, PLIN2, DUSP11, ANAPC1, THG1L, POLDIP2, EPHA4, FRMD3, SENP3-EIF4A1, SNTB1, BTG1, SNHG29, GOLGA7B, ATG13, SLU7, KLF6, SHMT2, NR2C1, DLX2, ITGB5, POLR1F, TRPC1, METTL15, HIGD1A,
ITFG2, PNMA1, RIOK3, KLHL24, LETMD1, ARHGAP42, TSG101, CILK1, PEX19, NDUFA9, EXOC2, STRAP, VGLL4, DDX19B, MAP1LC3B2, WDR45, TBC1D4, ZNF581, ORC4, YPEL5, TTC9C, VMA12, NUDT7, MAIP1, TRPV2,
ANKMY2, OTUD6B, MIR4426, MRPS35, ENPP1, DET1, ATP2B1, ZRANB3, AGPS, HNRNPLL, PCK2, TBCEL, MED10, ADORA2B, MKRN2, FAM241A, STX1A, PHF23, C3orf38, FOXO3B, KCNRG, ADAM17, VIPR1, BOD1, CHRNA5,
ARL6IP5, LAPTM4B, KLHL41, LPCAT3, HOXA5, RAC1, RACK1, SLC38A1, LOC644762, HSDL1, CENPV, AUH, POLR1B, DECR1, STYXL1, GALK2, AVEN, PHB2, TRIM13, DHRS7B, WLS, CRK, EID1, EDC3, DNMBP,
ETV1, HAUS2, PTPN13, DCAF13P3, WIPI2, IPO7, RSL24D1, GTF2E1, IRS1, LRP5, FADS1, RILP, PAFAH1B1, ACTR1B, NUP160, RHOBTB3, INHBE, ACVR2B, PIK3CA, BLTP3B, ZDHHC20, IGDCC4, AGFG1, PIK3C3, KBTBD2,
CTDSP2, TRAF6, UBLCP1, ETV5, RPL35A, ABRAXAS1, CTDSPL2, RPL37A, RNF14, ZBTB46, NFE2L3, CCDC73, KCTD10, WEE1, CBR4, PCMTD1, TXNDC9, USP3, PCDHB14, RPS29, SMARCC1, GLIDR, WWTR1, LCLAT1, SIX4,
SPATA9, RPL4, NMD3, MFAP3, VESTAR, ACAA2, RPL13A, CUL3, LOC100507460, FHL1, DDX47, ETFRF1, GEM, EBPL, PITPNA, PHC2, NOL4L, MMP11, RO60, PTPN4, SCUBE3, ARHGEF2, STAM, DCP1A, CABP7,
TTC19, SF3B6, TES, ITGA10, UBB, DPP8, FSD1L, BAG2, NUDT5, YIPF5, CAAP1, MRPL30, CHN2, LOC100506083, LPAR6, MIR22, MZT1, RHBDD1, RPS6KA5, MRPL50, RAD51B, LRRC28, PPP3CA-DT, OGFRL1, OXA1L,
TPSG1, HSPB6, RPS14, COX7A2L, SNURF, ZNF614, ZMYM2, TMEM145, MRPL46, PRCP, CIB2, RNR2, PRPSAP2, ZNF627, SNRPN, OSBPL10, ETNK1, MIR3654, AAMDC, RPH3AL, MT-TR, ATP1A3, USP3-AS1, POC1B, ZNF286A,
ZNF507, SLC25A36, PMAIP1, PIK3R4, PRPF40A, CACNB4, LYRM7, TVP23C-CDRT4, ANGPT2, GDE1, TRDMT1, THOC5, NGRN, L3MBTL3, KBTBD6, ZSCAN2, SARS1, GPR19, CCDC91, PEAK1, ZCCHC24, NUBPL, GNAI1, ALKBH3, METTL6,
TYW1, QARS, PLEKHA8P1, PKN1, DPH3, PGAP1, IP6K1, PFN4, VPS35L, CUL2, KDSR, SPATS2L, LRP6, UNC13A, SOS2, PRMT3, NEURL2, ZNG1E, NUP98, WASL, ATG4B, RNY5, NLK, FAM86JP, MTFR1,
ANKRD53, RPS20, SNX13, RASGRF2, DARS2, CCZ1, WBP11P1, CDR2, EFL1, WDR35, TSGA13, RNF41, ATF2, KLHL3, EIF4B, ATXN7L1, SNORD18B, PDE8A, SLC2A4, CDRT4, MARCHF5, IFT20, CNBP, USP22, CTHRC1,
ZNF616, USP4, PSEN1, MIR4754, RPA1, TBC1D19, INPP5K, SNED1, NOSIP, C17orf100, DCAF10, DDX1, CCNY, TRIB2, SELENOK, NCBP3, TYW5, RNF7, ZNF436, MIR4700, METTL9, CLIC1, LYPLA1, KAZALD1, ZNF451,
COPS3, BMPR2, ASNS, SLC71A1, EIF3F, LRRC69, MOB2, ATP6V1H, COLGALT2, RPL24, KLHL5, ARL5A, RCBTB1, TAF1A, SPIRE1, NR1D2, LTBP2, ZNF280D, ELMO2, RBM7, BMERB1, PPP3R1, EFEMP2, HEXA, ZNF35,
TBC1D15, MIR4723, PLCH2, CHRM4, FBLN1, RPL32, TSLIG3B, TMEM237, CPLX1, KIFAP3, ETV3L, ARL9, DUSP5, TTC17, ELOVL6, DNAJC3, CNOT10, PTCD2, ZFYVE28, DLGAP1-AS2, EMP1, RPL41, MDK, CSGALNACT2, FBXO22-AS1,
IPO8, CDC42EP3, BACH1, APH1B, JPH4, SC5D, CAPRIN1, SUPT3H, CDC123, CCDC152, APOC1, BMI1, UBE2F-SCLY, RCOR2, ELAPOR2, TSN, TRNT1, RPL13AP5, RP9, B9D1, ACTR3B, PHGDH, TCEA1, BPGM, TPX2,
TRMT10C, TMEM39A, EAPP, RBM20, ATIC, SEMA3A, PEMT, ASPH, RBMS1, TNKS2, TMEM67, E2F5, PARPBP, EIF2A, SERPINE3, ZNF416, DLG2, TIMM23B, CCNH, SCO1, RANBP2, CHKA, CARD9, RWDD2B, MFAP4,
CREBRF, CRIPT, DNM1L, NDUFB5, SKP1P2, SLC2A13, PCNP, TCF12, APEX1, RPL18, GDAP1, LRPPRC, AKAP10, INTS14, COMMD3-BMI1, TAS2R19, RPL15, LOC642441, DHX35, OSBPL8, ZFAND1, WARS1, SPATA7, SLC30A6, CCDC102B,
XPOT, TRIP4, COA1, ZFP69B, MRPL45, MT-TG, GSPT2, VGF, FCGRT, NXT2, ALG10, CPSF3, SAP18, UQCRBP1, ECI1, COPG2, ASB7, PEPD, COPS9, DDX11-AS1, TBC1D2B, ZNF207, SEZ6L2, DMAC2, SEMA3G,
METAP2, UBP1, OTUB2, KIF3B, RPS15A, SAMM50, SLC19A2, CCDC32, NUDCD1, NT5C3A, SMIM13, VIRMA, ZNF770, SEC24B, TP53RK, SLC25A3, PFDN1, FTX, ZNF613, ZNF277, SNRNP48, NIFK-AS1, APAF1, IRAK2, ZNF615,
SLC1A5, TWF2, TMEM135, RALA, CBFB, MIMS2, YWHAE, VPS35, MAP2K5, PSKH1, BET1, TAMM41, ACAD10, VMO1, CFAP97, SNHG8, CYBRD1, ADO, SLC25A32, TRIM54, SRD5A1, ZNF740, SH2B3, AVL9, NOB1,
DCLRE1C, GABARAP, TM9SF2, DERL2, LFNG, TMEM97, POC1B-GALNT4, PCNX4, MT-TW, SATB2, ADSS1, GTF2IRD1P1, FAM86DP, WSB1, CHRNB2, CCPG1, WBP11, PTPRN, GLRX5, DPY19L4, RTN2, UBE2W, GALNT4, NCOA4, GGACT,
AASDHPPT, AFG2B, MT-TK, FGD5, CACNA1H, DUS4L, PLAGL2, AGAP2-AS1, ZNF12, TRMT11, MOSMO, MTPAP, METAP1D, COA8, TFPI, LOC100132240, PTGR3, PWP1, TVP23C, H2AJ, ATP5F1EP2, FAM227B, DNAAF4-CCPG1, PGLS, RPS3,
SCLY, GARRE1, TMEM60, TWSG1, TIMM23, SLC25A26, UBE2B, LINC02693, GAS5-AS1, EEF1A2, RMND1, DDX50, ASF1A, PPP2R5C, NT5E, MIR4751, VPS33A, TGFBR2, MRPL47, TIMM9, LAPTM4A, HECW2, LOC341056, TIMM22, PMCH,
FAF2, C12orf57, IL11, SEPTIN11, TECTA, LINC00324, ST6GAL1, ZNF792, SEPHS1, MSX1, RPL7A, CCDC77, MED6, GDI2, UBE2E1, RPL29, AHR, ZNF410, ZNF22, GHITM, ASAH2B, MMADHC, BORA, RPL31, MIR4709,
NPAS1, GNA12, ALDH1L2, SAAL1, FZD7, BFAR, TNFRSF10D, LOC100288798, OSGEPL1, UVRAG, NEMP2, RPS9, OLA1, RBM22, NATD1, DYRK1B, PTP4A3, C22orf15, DNAJA2, EXTL2, KDM7A, DHRS7, RPL6, TST, PDCD4-AS1,
ZCCHC14, COX10, PLIN4, LOC100289495, SNORA7A, SPATA17, LINC03124, RHNO1, CS, MEIS2, ATF5, KPNA4, CRPPA, RHOBTB1, ZC3HC1, IARS1, PSMB5, MGST3, DAP3, SUPV3L1, UBA2, GLOD4, RDH10, DHX36, MPDU1,
LRRC17, TFAM, MRPS10, NIFK, FMN1, FAM219B, LOC100507217, HEBP2, EXOC6, SAE1, CAMLG, TPD52L2, ACADM, TGFB1, STK17B, GAS5, PCDHB10, SFXN1, RUNDC3A, ETFB, NPC2, PTK2, NEK9, PCNX1, FLRT1,
MRPL42, AMT, ARF4, RAG1, SPIN2A, ZNF300, CCNJL, RPS27A, CSNK1A1, CFP, NCK1, ITPRID2, E2F6, AMPD3, LOC283588, LOC100130219, RPAIN, RNASEK, ACVR1C, ACY1, PPTC7, TMED5, NSMCE2, GANAB, CTNNB1,
LARS1, PAQR8, TGFA, MRPL48, UBE2I, TMEM198, LOC100508408, CISD1, MPLKIP, KLHL7, NPAS2, CBX3, YWHAQ, UBE2F, SIRT1, VPS26A, MIR4775, EEF2, LIAS, TGIF2, CYP1A1, NFIL3, KIAA0586, RPS11, NCKAP1,
SMAD5, RABGEF1

Low expression (633):
HSPA13 ELMOD3 LHX4 STRA13 FBF1 DCDC2B LOC100129917 EOLA2-DT TMEM161B-DT LOC100507071 PPM1E TARBP1 HIGD1B LHX4-AS1 FLJ37035 C1orf35 TAOK2 LOC653712 TBX19 CC2D1A BNIPL MLXIP CTSK C17orf107 SIRT7
LINC00342 PHKG1 LRRC45 AQP11 MASP2 GRIPAP1 LOC100506730 CCHCR1 TSSK3 PPIL2 LOC283038 GSDMB RHBDL1 LOC100270804 LOC100652925 NNAT ZNF132 GOLGA3 ASB16 NPIPB11 LOC441124 EOLA1-DT MIR1304 CEP131 ASB16-AS1
ZNF497 MEIOB LOC644656 HTATSF1P2 ESR2 ZNF692 EZH1 PDXDC1 CORT CYSRT1 ITIH4 PHACTR4 POLH LINC01347 TXLNA LTB4R2 ZNF652 CEL MIR4517 MMP25 SNRPGP15 SRRM1 CENPE LINC01061 DCAF4L1
LOC155060 IZUMO4 MYO18A MIR1226 LOC100507419 SCOC PILRA SMTN CTNNA1 CCDC57 DLK2 BPTF FAAP100 SNORD88C LINC00663 HOOK3 SLX4 STAB2 DHX29 BRCC3 SEPSECS-DT TTLL13 ZNF865 MAP3K10 MTF1
CD160 EIF4G1 ELMO3 FTSJ3 LOC100505620 ANKRD23 MAST2 ANKRD54 SNORA50C IPO13 MICAL3 MKI67 CCDC107 SFI1 MIR570 ARHGAP33 ABCF1 PRDM15 ZNRD2-DT GOLGB1 KLHL22 LOC100506486 SCNN1D CLSPN MTCP1
MIR3653 SYNE4 C22orf46P TBC1D3 AFG3L1P VARS2 RBM41 ZSWIM1 PCSK7 KAT2A DYNLL2 SMC1A RAPGEFL1 MTMR4 LOC100505870 TEPSIN SNORD125 SGSM3 DXO PPP1R9B TUBGCP6 PPP1R12B LINC02901 MKRN2OS MIR324
LY6G5B TCHP CUL9 SCARNA16 OVOL3 SLC35A1 CHAF1B MIR761 TUBB1 GDPD3 MIR5047 ZNF341 FOXP3 TNIP2 CELF5 MPIG6B PILRB ENGASE MDM4 AGAP5 WDR88 MYPOP FAM47E MIR4746 SNHG9
GUSBP11 CKMT2 LOC644794 LOC100288069 KMT2E-AS1 LINC01126 ASIC3 NTPCR GGA3 SNORA71C CCDC137 TEKTIP1 PDXDC2P LOC100288123 ZNF397 ING2 TINCR CDH4 GNL3L TESK1 ZDHHC23 CEP250 CC2D1B CCDC47 LOC100506472
RRBP1 LINC01000 CHCHD1 TMEM106A NLGN3 MARK2 SPON2 LINC02878 HERC2P2 LOC100288162 GNMT PRRC2C PRRC2A MIEN1 MAVS GK5 CBX1 RBBP6 BCL2 LOC399491 ENKUR SNRNP70 FAM184B C8G A1BG-AS1
WRNIP1 LOC730081 TRIM37 RSKR LOC100506596 NYAP1 PCGF3 EHMT2 MKNK1 MKNK1-AS1 ARHGEF18 CORO6 ANXA9 TRMT2A DDX42 HCFC1 NEIL1 NRIP1 CDK5RAP3 SNX32 SETD1A SLC23A1 SEMA4A IGSF8 THAP8
SH2B1 HSF4 KIFC2 KCNIP2-AS1 RGS9BP TEN1-CDK3 MOGS LOC100130705 UNK WASH3P WRAP73 LOC100130428 TCOF1 CEP290 SLC34A3 NAA10 TSLIG3C CROCCP3 QKI HECTD3 IQCC SLC39A11 SFXN5 MAPK8IP3 LOC284009
CEP104 MRPS26 ACIN1 DEPDC5 SEC24B-AS1 MED18 TRAPPC5 MT-TL2 ZDHHC12 PMS2P3 ZNF595 SYNE2 HMGA1P4 SRSF4 CDIP1 LOC284837 TSSK6 CYBC1 MT-TS2 QRICH2 ZNF767P STAT2 GOLGA4 PROSER3 NUCLEOLIN
PRR22 AGER DGCR6L XYLT2 ABCF3 RBFOX3 MIR3610 TTC16 SDF2L1 SUGP2 SKIC2 FAM193B SRRM2 RECQL5 UBTF ZHX3 VPS16 TYK2 EXD3 NPLOC4 ARR3 CCZ1B TONSL USF1 PLEKHM1
YJEFN3 SELENOO GATD1 NPFF LOC100294341 PPP1R13B SAFB2 VHL NCOA6 RGL4 MIR4722 FOXH1 CLDN20 OSBPL11 ANKRD52 ZNF530 USP36 UBE2O ARHGEF39 FMR1 SMG1P5 LRPAP1 PPIEL SRM ADHFE1
CENPI ILRUN NPHP3-AS1 ADIPOR1 SMARCC2 NOXRED1 SLTM LOC440434 HECTD4 APBA3 SLC9A6 USP48 MELTF-AS1 CHAF1A TMED6 LTB4R LIME1 NPHP3 CAPS ZNF318 MLLT1 RPL19P12 PLCD4 SLC30A4 GGNBP2
MINK1 AANAT DONSON TRADD CPTP ANKIB1 FOXRED2 C20orf204 SAPCD1 CABLES2 HMGN2P46 DDRGK1 MUSTN1 ADISSP SNHG20 GPT TRAPPC3 POPDC2 QPCTL GNE MIR4321 BDP1 GALNT18 ANKRD19P IL18BP
CCDC88B PATL2 DNASE1L2 TSEN54 INTS6-AS1 CCDC157 NFATC2IP DAPK3 UCK1 PKD1L1 LOC100130547 EME2 SRRT PARP1 PFKL NBEAL2 CCDC162P MPPE1 SAFB LOC143666 LETM1 GIGYF2 LINC01004 INE1 STEEP1
GNB1L FTCD TTC7A HSH2D TNK2-AS1 TMEM183A PAQR6 TMEM63B C6orf136 CYP2D6 IFI27 CABIN1 MTOR FAM151B UVSSA CMC4 CFAP298 UCP3 PVRIG CLPP ANKS3 STK38 LINC00174 IGFALS SLC9A1
MIR4315-2 CARS2 TBC1D20 DCST2 MYO19 HS6ST1 PROM2 FOXD2 HAUS7 PDZD2 SNORA61 FKBP15 SNORD104 LOC100652894 TMEM240 LOC100130157 LYST DCXR RALGAPA2 KIAA0319 ZNF326 NAA60 PABIR2 TSGA10 BOD1L1
RBM6 ZC3H11A CAPN15 GRAMD2B PLA2G4B ZNF557 UBAP2 CENPS-CORT DHRS1 PCNT CDK3 LINC00652 CHRNE APEX2 PLEKHM1P1 LOC100507306 FAM193A SAYSD1 SPEN RPP21 PARP2 TRIM39-RPP21 DNASE1L1 SLF2 SDHAP2
NDUFAF8 MSTO2P SCART1 PPP2R5B HEATR3 MYC GAL3ST4 KIF18B PRR14L HUWE1 POLQ LZTS3 GUK1 FPGT SDHAP3 GAPDHS CD101 SPATA33 NSF RAB41 SMARCD2 CHFR MIR1291 GOLGA2 MUC3A
C1orf122 MIR937 DESI1 SNORD86 TSSK4 OGFOD3 SLC35B3 LOC100294362 LPCAT1 POLR1G SLC25A45 LINC01311 LSM10 TEN1 PRICKLE4 THOC2 RPS6KA1 LOC100268168 RANBP3 SLC41A1 RNF8 LHB TCEANC BTN3A2 HNRNPU
KIAA0930 CLCN2 SNORD14C PHF1 ARL17A RSRP1 WIPF2 CCNQ PSMD3 APOBEC2 SNORD57 ZSWIM8 RETREG1 NME9 SP140 MIR637 PMS2P9 LENG8 CENPT SNORD23 ARAF CDH24 NMRK1 CATSPERQ OPA3
CENPS PTCH2 HDAC10 ATAD3B ZNF610 LDLRAP1 MSS51 STAT3 LOC642846 P4HB LUC7L SNORA70 FTSJ1 LRP8 GCSHP3 EID3 KLHL27 HDGFL3 CMTR1 ADPRS TSNAXIP1 SEC31B ANKRD10-IT1 FAM167B JMJD7-PLA2G4B
AKAP9 DPP9-AS1 CNNM4 CBS CEP295 ABHD16A THRAP3 ELOVL7 MIR877 RADX DHX37 LINC00921 SART1 SLC25A44 ZSWIM8-AS1 POP1 DEMA1 PDE4DIP LAS1L L3HYPDH SNORD37 TBC1D25 MIR4737 HDAC8 ATG16L1
TRIM36 TUBG1 MEA1 PSPN TFAP2A VPS13D DDX12P EFCAB5
